Organism: Candida parapsilosis CDC317
Source: Gene Ontology annotations
Aspect: molecular function
Evidence codes: IEA electronic annotation

Genes annotated directly (1):
- CPAR2_500450 (uncharacterized protein): enables, IEA

GO term: mitochondrion autophagosome adaptor activity
The binding activity of a molecule that brings together a mitochondrial membrane and an autophagosome membrane during mitophagy.
Identifier: GO:0140580
Synonyms: mitophagy receptor
Parent terms: is a autophagosome-membrane adaptor activity
